# Rectum cancer

Organism: Homo sapiens
Source: miEAA, MNDR precursor

microRNAs (27):
hsa-mir-765, hsa-mir-671, hsa-mir-16-1, hsa-mir-125a, hsa-mir-125b-2, hsa-mir-1224, hsa-let-7d, hsa-mir-622, hsa-mir-145, hsa-mir-153-2, hsa-mir-125b-1, hsa-mir-1909, hsa-let-7c, hsa-mir-155, hsa-let-7b, hsa-mir-630, hsa-mir-519c, hsa-mir-590, hsa-mir-153-1, hsa-mir-188, hsa-mir-143, hsa-mir-21, hsa-mir-16-2, hsa-mir-200c, hsa-mir-137,
hsa-mir-34a, hsa-mir-483
